Organism: Candida albicans SC5314
Source: Gene Ontology annotations
Aspect: cellular component
Evidence codes: IBA biological aspect of ancestor

Genes annotated directly: part of, IBA (11):
CAALFM_C106540CA, RRP42, CAALFM_C206660WA, CAALFM_CR02550CA, CAALFM_C103830CA, CAALFM_C209160WA, RRP6, CAALFM_C112350WA, CAALFM_C101160CA, CAALFM_C402090CA, CAALFM_C403740WA

GO term: nuclear exosome (RNase complex)
A ribonuclease complex that has 3-prime to 5-prime processive and distributive hydrolytic exoribonuclease activity and endoribonuclease activity, producing 5-prime-phosphomonoesters. Participates in a multitude of cellular RNA processing and degradation events preventing nuclear export and/or translation of aberrant RNAs. Restricted to processing linear and circular single-stranded RNAs (ssRNA) only. RNAs with complex secondary structures may have to be unwound or pre-processed by co-factors prior to entering the complex, esp if the 3-prime end is structured.
Identifier: GO:0000176
Synonyms: eukaryotic exosome multienzyme ribonuclease complex; nuclear exosome (ribonuclease complex); nuclear exosome multienzyme ribonuclease complex
Parent terms: is a exosome (RNase complex); is a nuclear protein-containing complex; part of nuclear lumen
